Organism: Homo sapiens
Source: MSigDB 2026.2.Hs, GO biological process

Members (5):
ADAM8, CD99, MDK, RIPOR2, XG

Gene list: GOBP_REGULATION_OF_NEUTROPHIL_EXTRAVASATION
regulation of neutrophil extravasation
Exact source: GO:2000389
